PMC2640319__F1
Homo sapiens, Harmonizome dataset PFOCR Pathway Figure Associations 2024

Insulin and amino acid signaling pathway leading to the stimulation of translation initiation (Pathway Figure Optical Character Recognition, )

Study: PMC2640319
Link: https://pfocr.wikipathways.org/figures/PMC2640319__F1.html
Set type: pathway
Association: protein-pathway associations extracted from figures in published literature
Measurement: association by literature curation

Genes (8):
- TSC1 (TSC complex subunit 1)
- PTEN (phosphatase and tensin homolog)
- PDK1 (pyruvate dehydrogenase kinase 1)
- RPS6 (ribosomal protein S6)
- TSC2 (TSC complex subunit 2)
- IRS1 (insulin receptor substrate 1)
- MTOR (mechanistic target of rapamycin kinase)
- EIF4E (eukaryotic translation initiation factor 4E)
